Organism: Homo sapiens
Source: miEAA, GO Annotations indirect mature

microRNAs (38):
hsa-miR-149-5p, hsa-miR-152-5p, hsa-miR-181a-5p, hsa-miR-181b-5p, hsa-miR-181c-5p, hsa-miR-181d-5p, hsa-miR-1825, hsa-miR-1908-5p, hsa-miR-196a-3p, hsa-miR-199a-5p, hsa-miR-199b-5p, hsa-miR-218-5p, hsa-miR-2682-3p, hsa-miR-3064-5p, hsa-miR-3621, hsa-miR-3652, hsa-miR-3925-3p, hsa-miR-4262, hsa-miR-4430, hsa-miR-4484, hsa-miR-4505, hsa-miR-4731-5p, hsa-miR-4787-5p, hsa-miR-4794, hsa-miR-506-5p,
hsa-miR-543, hsa-miR-5787, hsa-miR-615-5p, hsa-miR-6504-5p, hsa-miR-663a, hsa-miR-664a-5p, hsa-miR-6729-3p, hsa-miR-6781-3p, hsa-miR-6787-5p, hsa-miR-6842-3p, hsa-miR-6887-3p, hsa-miR-7155-5p, hsa-miR-7704

microRNA set: Mis6-Sim4 complex (GO:0031511)
